# arthrogryposis multiplex congenita

Organism: Danio rerio
Source: Alliance of Genome Resources disease annotations
Evidence codes: IEA electronic annotation

A nervous system disease that is characterized by development of multiple joint contractures affecting two or more areas of the body prior to birth.

Associated genes (21):
- tnni2b.2 (troponin I type 2b (skeletal, fast), tandem duplicate 2): implicated via orthology, IEA based on TNNI2 (Hsa)
- tnni2a.3 (troponin I type 2a (skeletal, fast), tandem duplicate 3): implicated via orthology, IEA based on TNNI2 (Hsa)
- chrng (cholinergic receptor, nicotinic, gamma): implicated via orthology, IEA based on CHRNG (Hsa)
- kidins220b (kinase D interacting substrate 220b): implicated via orthology, IEA based on KIDINS220 (Hsa)
- myhz1.2 (myosin, heavy polypeptide 1.2, skeletal muscle): implicated via orthology, IEA based on MYH8 (Hsa)
- myhc4 (myosin heavy chain 4): implicated via orthology, IEA based on MYH8 (Hsa)
- tnni2b.1 (troponin I type 2b (skeletal, fast), tandem duplicate 1): implicated via orthology, IEA based on TNNI2 (Hsa)
- syne1b (spectrin repeat containing, nuclear envelope 1b): implicated via orthology, IEA based on SYNE1 (Hsa)
- tnni2a.2 (troponin I type 2a (skeletal, fast), tandem duplicate 2): implicated via orthology, IEA based on TNNI2 (Hsa)
- thoc2 (THO complex 2): implicated via orthology, IEA based on THOC2 (Hsa)
- chrnd (cholinergic receptor nicotinic delta subunit): implicated via orthology, IEA based on CHRND (Hsa)
- vps33b (VPS33B late endosome and lysosome associated): implicated via orthology, IEA based on VPS33B (Hsa)
- gle1 (GLE1 RNA export mediator): implicated via orthology, IEA based on GLE1 (Hsa)
- myhz1.3 (myosin, heavy polypeptide 1.3, skeletal muscle): implicated via orthology, IEA based on MYH8 (Hsa)
- myhb (myosin, heavy chain b): implicated via orthology, IEA based on MYH8 (Hsa)
- chrna1 (cholinergic receptor nicotinic alpha 1 subunit): implicated via orthology, IEA based on CHRNA1 (Hsa)
- syne1a (spectrin repeat containing, nuclear envelope 1a): implicated via orthology, IEA based on SYNE1 (Hsa)
- myhz1.1 (myosin, heavy polypeptide 1.1, skeletal muscle): implicated via orthology, IEA based on MYH8 (Hsa)
- tnni2a.4 (troponin I type 2a (skeletal, fast), tandem duplicate 4): implicated via orthology, IEA based on TNNI2 (Hsa)
- tnni2a.1 (troponin I type 2a (skeletal, fast), tandem duplicate 1): implicated via orthology, IEA based on TNNI2 (Hsa)
- kidins220a (kinase D interacting substrate 220a): implicated via orthology, IEA based on KIDINS220 (Hsa)

Further genes annotated to more specific terms (59):
dst erbb3a pmp22a plod2 neb fbn3 rapsn piezo1 fbn2 gldn cyfip1 smyhc2 dnm2a mybpc1 si:dkey-11f4.7 adcy6b ercc2 tpm2 scyl2 tnnt3b lgi1a dnm3b ergic1 cntnap1 dse
mylpfb pip5k1cb uba1 adgrg6 dnm2b myh7 tnnt3a mxg myhz1.1l vipas39 ndnl2 pip5k1ca erbb3b mxa myh6 zbtb42 tor1l1 smyhc3 myh7l adcy6a dok7a smyhc1 ercc1 pmp22b mylpfa
met mxc myhz2 nup88 musk lgi1b dok7b tor1l3 adamts15a

Identifier: DOID:0080954
Synonyms: amyoplasia congenita; arthrogryposes; Arthrogryposis; arthrogryposis multiplex congenita (AMC); Congenital Arthromyodysplasia; congenital arthromyodysplasias
Parent terms: is a autosomal recessive disease; is a muscular disease; is a physical disorder; is a arthropathy; is a Musculoskeletal Abnormalities
Child terms with annotated genes: distal arthrogryposis (35); ARC syndrome (2); Bruck syndrome (1); lethal congenital contracture syndrome (19); hereditary neuropathy with liability to pressure palsies (2); arthrogryposis multiplex congenita-6 (1); Ehlers-Danlos syndrome musculocontractural type 2 (1); cerebrooculofacioskeletal syndrome 2 (1); cerebrooculofacioskeletal syndrome 4 (1); arthrogryposis multiplex congenita-1 (2); arthrogryposis multiplex congenita-3 (2); arthrogryposis multiplex congenita-4 (1); arthrogryposis multiplex congenita-5 (2); neurogenic-type arthrogryposis multiplex congenita-2 (1); fetal akinesia deformation sequence syndrome (5)
